EXTL3
Homo sapiens, miEAA, NPInter precursor

microRNAs (3):
- hsa-mir-196a-2
- hsa-mir-6838
- hsa-mir-99a
